Organism: Homo sapiens
Source: Harmonizome dataset HuGE Navigator Gene-Phenotype Associations
Set type: phenotype
Association: gene-phenotype associations by automated GWAS curation
Measurement: genetic association by text-mining

Genes (9):
- RASAL1 (RAS protein activator like 1)
- SDHB (succinate dehydrogenase complex iron sulfur subunit B)
- KLLN (killin, p53 regulated DNA replication inhibitor)
- BRCA1 (BRCA1 DNA repair associated)
- PIK3CA (phosphatidylinositol-4,5-bisphosphate 3-kinase catalytic subunit alpha)
- SDHD (succinate dehydrogenase complex subunit D)
- AKT1 (AKT serine/threonine kinase 1)
- PTEN (phosphatase and tensin homolog)
- BRCA2 (BRCA2 DNA repair associated)

Gene set: Hamartoma Syndrome, Multiple
